Organism: Homo sapiens
Source: Rat Genome Database disease ontology annotations
Evidence codes: EXP inferred from experiment; IAGP association of genotype and phenotype; IDA direct assay; IEP expression pattern; ISO sequence orthology; TAS traceable author statement

Genes annotated directly (73):
- PARL (presenilin associated rhomboid like): IAGP PMID:15729572
- FANCC (FA complementation group C): EXP from CTD PMID:22482891
- BBS1 (Bardet-Biedl syndrome 1): ISO PMID:33722691
- ITGAM (integrin subunit alpha M): EXP from CTD PMID:29035695
- HMBS (hydroxymethylbilane synthase): IAGP from ClinVar PMID:11013452
- NEIL1 (nei like DNA glycosylase 1): EXP from CTD PMID:16446448
- ADM (adrenomedullin): IEP PMID:15789277
- PRKCD (protein kinase C delta): ISO PMID:8826977
- LEP (leptin): EXP from CTD PMID:9826672; ISO PMID:22948215
- ADIPOR1 (adiponectin receptor 1): ISO PMID:16326833
- FOXA2 (forkhead box A2): ISO PMID:11445544
- ADIPOQ (adiponectin, C1Q and collagen domain containing): ISO PMID:16414018
- CD163 (CD163 molecule): EXP from CTD PMID:29035695
- LTA (lymphotoxin alpha): IAGP PMID:9726033
- PTEN (phosphatase and tensin homolog): ISO PMID:18421022
- CD40 (CD40 molecule): EXP from CTD PMID:29035695
- TXNIP (thioredoxin interacting protein): susceptibility, ISO PMID:15047687
- PTPRF (protein tyrosine phosphatase receptor type F): IDA PMID:11309481
- LEPR (leptin receptor): EXP from CTD PMID:15093691; ISO PMID:26537785
- RPS6KB1 (ribosomal protein S6 kinase B1): ISO PMID:15692808
- KCNJ11 (potassium inwardly rectifying channel subfamily J member 11): IAGP PMID:15998776; IAGP from ClinVar PMID:25741868; IAGP from ClinVar PMID:32027066; 1 more
- AGTR1 (angiotensin II receptor type 1): ISO PMID:16565309
- ABCC8 (ATP binding cassette subfamily C member 8): IAGP from ClinVar; IAGP from ClinVar PMID:10194514; IAGP from ClinVar PMID:10202168; 54 more | susceptibility, IAGP PMID:12199344
- MGRN1 (mahogunin ring finger 1): ISO PMID:16638826
- RBP4 (retinol binding protein 4): onset, IEP PMID:25233041
- PIK3CA (phosphatidylinositol-4,5-bisphosphate 3-kinase catalytic subunit alpha): IAGP from ClinVar PMID:22209294
- GCK (glucokinase): IAGP from ClinVar PMID:19884385; IAGP PMID:9435328
- CCL2 (C-C motif chemokine ligand 2): EXP from CTD PMID:29035695; ISO PMID:17180354
- GCG (glucagon): EXP from CTD PMID:3019152
- PRKCQ (protein kinase C theta): ISO PMID:8826977
- UCP2 (uncoupling protein 2): IAGP from ClinVar PMID:25741868
- GFPT1 (glutamine--fructose-6-phosphate transaminase 1): ISO PMID:16555472
- CYP2C9 (cytochrome P450 family 2 subfamily C member 9): TAS PMID:17963417
- FBN1 (fibrillin 1): EXP from CTD PMID:20836762
- ADRA1B (adrenoceptor alpha 1B): ISO PMID:14581480 | susceptibility, ISO PMID:14581480
- INS (insulin): EXP from CTD PMID:2991050; IAGP PMID:9667398
- IL6 (interleukin 6): IDA PMID:19375766
- ASXL2 (ASXL transcriptional regulator 2): IAGP from ClinVar PMID:27693232
- AGT (angiotensinogen): IAGP PMID:16713443
- PTPN1 (protein tyrosine phosphatase non-receptor type 1): EXP from CTD PMID:28899902; ISO PMID:19011046
- MC4R (melanocortin 4 receptor): EXP from CTD PMID:23251400
- PKLR (pyruvate kinase L/R): ISO PMID:14766002
- IREB2 (iron responsive element binding protein 2): ISO PMID:25385842
- NSD1 (nuclear receptor binding SET domain protein 1): IAGP from ClinVar
- COL3A1 (collagen type III alpha 1 chain): EXP from CTD PMID:20836762
- SLC27A1 (solute carrier family 27 member 1): ISO PMID:15281014
- PFKFB1 (6-phosphofructo-2-kinase/fructose-2,6-biphosphatase 1): ISO PMID:9705027
- INSR (insulin receptor): EXP from CTD PMID:10949030; IAGP from ClinVar PMID:29082893; ISO PMID:10949030; 1 more
- NPY5R (neuropeptide Y receptor Y5): ISO PMID:15187000
- ADCYAP1 (adenylate cyclase activating polypeptide 1): ISO PMID:14742740
- HP (haptoglobin): IEP PMID:17598972
- HMOX1 (heme oxygenase 1): EXP from CTD PMID:19171794
- BRD2 (bromodomain containing 2): ISO PMID:19883376
- CDKN1C (cyclin dependent kinase inhibitor 1C): IAGP PMID:11723059
- TNF (tumor necrosis factor): EXP from CTD PMID:29035695
- NARS1 (asparaginyl-tRNA synthetase 1): IAGP from ClinVar
- LIPC (lipase C, hepatic type): IEP PMID:11095452; IEP PMID:1592086; ISO PMID:7047662
- MRC1 (mannose receptor C-type 1): EXP from CTD PMID:29035695
- GIP (gastric inhibitory polypeptide): ISO PMID:8059006
- MTTP (microsomal triglyceride transfer protein): susceptibility, IAGP PMID:11849654
- NOS3 (nitric oxide synthase 3): EXP from CTD PMID:19008412
- CD68 (CD68 molecule): EXP from CTD PMID:29035695
- ADIPOR2 (adiponectin receptor 2): ISO PMID:16326833
- TSC22D3 (TSC22 domain family member 3): EXP from CTD PMID:22556341
- ADRB3 (adrenoceptor beta 3): ISO PMID:11014217
- DDC (dopa decarboxylase): IEP PMID:16403819
- FCGR3B (Fc gamma receptor IIIb): EXP from CTD PMID:29035695
- GLUD1 (glutamate dehydrogenase 1): EXP from CTD PMID:9571255; IAGP PMID:10636977; ISO PMID:20670938
- FANCA (FA complementation group A): EXP from CTD PMID:22482891
- GPX1 (glutathione peroxidase 1): EXP from CTD PMID:15184668
- IRS1 (insulin receptor substrate 1): EXP from CTD PMID:19734900
- SCD (stearoyl-CoA desaturase): ISO PMID:16284748
- HNF4A (hepatocyte nuclear factor 4 alpha): IAGP from ClinVar PMID:16917892; IAGP from ClinVar PMID:20705777; ISO PMID:17407387

Shown not to apply (1):
- PARL : no association, IAGP PMID:19185381

Further genes annotated to more specific terms (290):
ABCA1, ACACA, ACACB, ACADVL, ACAT2, ACE, ACP1, ACSL1, ACSM3, ADORA1, ADRB2, AGTR2, AHR, AHSG, ALDH2, ALDOA, ALMS1, ALOX15, ALPL, ANKRD26, APLN, APOA1, APOA2, APOA5, APOB,
APOC1, APOC3, APOM, AR, ARG1, ARID1B, AS3MT, ATM, ATP12A, ATP1A2, ATP2A2, BAD, BAX, BCHE, BCL2, BDKRB1, BDNF, BGLAP, BSCL2, C1R, C3, CAPN10, CASP1, CASP3, CASP8,
CAT, CAV1, CAVIN1, CBLB, CCK, CCL5, CD36, CD40LG, CELA2A, CERS1, CFB, CHEK2, CIITA, CNR1, CNTF, COQ2, CPB2, CPE, CRP, CST3, CTF1, CYBA, CYP11B2, CYP2R1, CYP7A1,
DDR1, DGAT1, DGAT2, DIO2, DRD1, DYRK1B, ECH1, EGFR, ENPP1, EPHX2, ESR1, ESR2, F3, F7, FABP2, FABP3, FABP4, FADD, FAS, FASN, FGF19, FGF21, FIS1, FOXC2, FOXO1,
FTO, FXN, G6PC1, G6PD, GCH1, GCKR, GGT1, GH1, GHRL, GNAS, GNB3, GPAM, GPR17, GPX3, GRK2, GSN, GSTA4, GSTM1, GUCY2C, GYS1, HADH, HAMP, HBB, HDAC3, HGF,
HMGA1, HMGCR, HNF1A, HSD11B1, HSPD1, HTR2A, HTR2C, ICAM1, IDH2, IGF2, IGF2BP2, IGFALS, IGFBP2, IGFBP3, IGFBP6, IGFBP7, IKBKB, IL18, IL1B, IL6R, IL7, INPPL1, INS-IGF2, IRS2, ITGAV,
KCNMB1, KCNT2, KL, KLF11, KLF14, KLK1, LBP, LDLR, LIPE, LIPG, LMNA, LPIN1, LPL, LRP6, LRPAP1, LTA4H, MAP2K2, MAPK3, METRNL, METTL14, MFN2, MIF, MIR122, MIR125A, MIR155,
MLXIPL, MLYCD, MTMR9, NAMPT, NFE2L2, NGF, NLRP3, NNMT, NOS2, NOX1, NPPB, NR1H3, NR1H4, NR1I2, NR1I3, NR4A1, NR4A3, NUS1, PCK1, PCSK9, PDE9A, PDX1, PIK3R1, PLA2G1B, PLA2G4A,
PLA2G6, PLA2G7, PLAC8, PLAT, PLEKHS1, PLIN2, PLTP, PMCH, POLD1, PON1, PPARA, PPARD, PPARG, PPARGC1A, PPARGC1B, PPP1R3A, PRDX3, PRKAA1, PRKAA2, PRKAR1A, PRKCB, PRKCI, PRKCZ, PRKD1, PRL,
PRMT7, PTGDS, PTGIS, PTGS2, PTK2B, PYY, RB1, REG1A, RELA, RETN, RRAD, SCG3, SELENOP, SELP, SERPINA1, SERPINA12, SERPINE1, SERPINF1, SHBG, SHC1, SI, SIM1, SIRT1, SIRT3, SIRT4,
SLC27A4, SLC2A1, SLC2A3, SLC2A4, SLC2A9, SNAPC4, SOAT2, SOCS1, SOCS3, SOD2, SOD3, SORBS1, SOX6, SQSTM1, SREBF1, SREBF2, STK11, STS, SYN1, TBC1D4, TCF7L2, TF, TFAP2B, TGFB1, THBD,
TLR2, TLR4, TNFRSF11B, TNFRSF1A, TP53INP1, TRIB3, TSC1, UCP1, UCP3, VCAM1, VDR, VEGFA, VWF, XBP1, ZC3H10

Disease: hyperinsulinism
A syndrome with excessively high INSULIN levels in the BLOOD. It may cause HYPOGLYCEMIA. Etiology of hyperinsulinism varies, including hypersecretion of a beta cell tumor (INSULINOMA); autoantibodies against insulin (INSULIN ANTIBODIES); defective insulin receptor (INSULIN RESISTANCE); or overuse of exogenous insulin or HYPOGLYCEMIC AGENTS.
Identifier: DOID:2018
Synonyms: Compensatory Hyperinsulinemia; Endogenous Hyperinsulinism; Exogenous Hyperinsulinism; Hyperinsulinemia
Parent terms: is a endocrine pancreas disease; is a syndrome; is a glucose metabolism disease
Child terms with annotated genes: Congenital Hyperinsulinism (8); Insulin Resistance (336)
